Organism: Xenopus tropicalis
Source: Gene Ontology annotations
Aspect: molecular function
Evidence codes: IBA biological aspect of ancestor; IEA electronic annotation

Genes annotated directly (2):
- slc7a7: enables, IBA
- tmem44 (transmembrane protein 44): enables, IBA

Genes annotated directly: enables, IEA (6):
- MGC69309 (MGC69309 protein)
- slc66a1 (solute carrier family 66 member 1)
- slc66a1l (solute carrier family 66 member 1 like)
- XB5903316 (provisional ortholog of solute carrier family 66 member 1)
- slc25a29 (solute carrier family 25 (mitochondrial carnitine/acylcarnitine carrier), member 29)
- XB5947741 (novel protein similar to pqlc2)

Further genes annotated to more specific terms (7):
- slc15a4 (solute carrier family 15 member 4)
- slc38a3 (solute carrier family 38 member 3)
- slc7a1
- slc7a2 (solute carrier family 7 member 2 gene 1)
- slc7a2.2
- slc7a3 (solute carrier family 7 member 3)
- slc7a6

GO term: basic amino acid transmembrane transporter activity
Enables the transfer of basic amino acids from one side of a membrane to the other. Basic amino acids have side chains with a positive charge at pH 7.3.
Identifier: GO:0015174
Synonyms: basic amino acid permease activity
Parent terms: is a amino acid transmembrane transporter activity
Child terms with annotated genes: high-affinity basic amino acid transmembrane transporter activity (1); L-histidine transmembrane transporter activity (2); L-lysine transmembrane transporter activity (9); L-arginine transmembrane transporter activity (6)
